Organism: Caenorhabditis elegans
Source: Gene Ontology annotations
Aspect: molecular function
Further genes annotated only to more specific terms: 430
Evidence codes: IBA biological aspect of ancestor; IDA direct assay; IEA electronic annotation; IMP mutant phenotype

Genes annotated directly (6):
- lin-39 (Homeobox protein lin-39): enables, IDA PMID:21307099; IEA
- ceh-20 (Homeobox protein ceh-20): enables, IDA PMID:21307099; IEA
- daf-3 (Smad protein daf-3): enables, IDA (has input myo-2) PMID:9834189
- ceh-43 (Homeobox domain-containing protein;Homeobox protein ceh-43): enables, IMP (has input cat-2) PMID:23788625
- crh-1 (CREB homolog crh-1): enables, IDA PMID:34260587
- hizr-1 (High zinc activated nuclear receptor protein): enables, IMP PMID:28095401

Genes annotated directly: enables, IEA (5):
- ceh-40 (Homeobox protein ceh-40)
- mab-5 (Homeobox protein mab-5)
- unc-120 (Serum response factor homolog)
- unc-62 (Homeobox protein unc-62)
- ceh-60 (Homeobox protein ceh-60)

Genes annotated directly: enables, IBA (4):
lim-7, C27F2.9, ell-1, fkh-5

GO term: cis-regulatory region sequence-specific DNA binding
Binding to a specific upstream regulatory DNA sequence (transcription factor recognition sequence or binding site, located in cis relative to the transcription start site (i.e., on the same strand of DNA) of a gene transcribed by some RNA polymerase. Cis-regulatory sites are often referred to as a sequence motifs, enhancers, or silencers.
Identifier: GO:0000987
Parent terms: is a transcription cis-regulatory region binding
Child terms with annotated genes: RNA polymerase II cis-regulatory region sequence-specific DNA binding (439); RNA polymerase III cis-regulatory region sequence-specific DNA binding (6)
